# neurodevelopmental disorder with congenital cardiac defects and variable renal and ocular abnormalities

Organism: Homo sapiens
Source: Rat Genome Database disease ontology annotations
Evidence codes: IAGP association of genotype and phenotype

A autosomal dominant intellectual developmental disorder characterized by global developmental delay with hypotonia, mildly delayed walking and speech acquisition, impaired intellectual development ranging from learning difficulties to severe cognitive impairment, behavioral abnormalities or autistic features, and congenital heart defects that has material basis in heterozygous mutation in the KDM2B gene on chromosome 12q24.

Genes annotated directly (1):
- KDM2B (lysine demethylase 2B): IAGP from ClinVar; IAGP from OMIM; IAGP from ClinVar PMID:25741868; 1 more

Identifier: DOID:0070694
Synonyms: NEDCRO
Parent terms: is a autosomal dominant intellectual developmental disorder
